Transcription factor: Tgfb1 (transforming growth factor, beta 1)
Species: Mus musculus
Database: TransmiR v3, literature

Repressed microRNAs (1):
- mmu-mir-153: PMID 26216407
